Organism: Mus musculus
Source: Gene Ontology annotations
Aspect: biological process
Evidence codes: IBA biological aspect of ancestor; IEA electronic annotation; ISO sequence orthology

Genes annotated directly (3):
- Mylk3 (myosin light chain kinase 3): involved in, ISO
- Tcap (titin-cap): involved in, IBA; IEA; ISO
- Ttn (titin): involved in, ISO

GO term: sarcomerogenesis
The process in which sarcomeres are added in series within a fiber.
Identifier: GO:0048769
Synonyms: myofibril production
Parent terms: is a actomyosin structure organization; part of myofibril assembly
